# kinetochore organization variant WBPhenotype:0001910

Organism: Caenorhabditis elegans
Source: WormEnrichr library RNAi Phenotypes WormBase 2018
Set type: genes associated with a phenotype

Genes (13):
csr-1, drh-3, ego-1, ekl-1, hcp-1, hcp-2, hcp-3, hcp-4, him-10, klp-19, knl-1, knl-3, tbg-1
